positive regulation of potassium ion transmembrane transport
Sus scrofa, Gene Ontology annotations

Any process that activates or increases the frequency, rate or extent of potassium ion transmembrane transport.

Identifier: GO:1901381
Synonyms: positive regulation of potassium ion membrane transport; up regulation of potassium ion transmembrane transport; up-regulation of potassium ion transmembrane transport; upregulation of potassium ion transmembrane transport
Parent terms: is a positive regulation of potassium ion transport; is a regulation of potassium ion transmembrane transport; is a positive regulation of cation transmembrane transport
Regulates: positively regulates potassium ion transmembrane transport
Child terms with annotated genes: positive regulation of potassium ion import across plasma membrane (6); positive regulation of potassium ion export across plasma membrane (1)
Aspect: biological process
Evidence codes: IEA electronic annotation; IGI genetic interaction

Genes annotated directly (1):
- ATP1B1 (ATPase Na+/K+ transporting subunit beta 1): involved in, IGI with UniProtKB:P05023 PMID:18052210

Genes annotated directly: involved in, IEA (6):
KCNE1, AMIGO1, KCNE5, KCNH2, KCNQ1, AKAP6

Further genes annotated to more specific terms (6):
ATP1B2, NPPA, WNK1, WNK2, WNK3, WNK4
